Gene list: alopecia areata
Species: Homo sapiens
Database: Harmonizome dataset GAD Gene-Disease Associations
Description: A hypersensitivity reaction type II disease resulting in the loss of hair on the scalp and elsewhere on the body initially causing bald spots. (Human Disease Ontology, DOID_986)
Set type: disease
Association: gene-disease associations curated from genetic association studies
Measurement: genetic association by data aggregation from genome-wide association and other genetic association studies

Genes (19):
C5, FAS, FASLG, HLA-A, HLA-B, HLA-C, HLA-DQA1, HLA-DQB1, HLA-DRB1, IL1A, IL1B, IL1RN, IL2RA, MIF, NOTCH4, PTPN22, STX17, TRAF1, VDR
